# telomerase holoenzyme complex

Organism: Candidozyma auris
Source: Gene Ontology annotations
Aspect: cellular component
Evidence codes: IEA electronic annotation

Telomerase is a ribonucleoprotein enzyme complex, with a minimal catalytic core composed of a catalytic reverse transcriptase subunit and an RNA subunit that provides the template for telomeric DNA addition. In vivo, the holoenzyme complex often contains additional subunits.

Genes annotated directly (1):
- CJI97_004015: part of, IEA

Identifier: GO:0005697
Parent terms: is a nuclear protein-containing complex; is a catalytic complex; is a ribonucleoprotein complex
